Organism: Saccharomyces cerevisiae S288C
Source: Gene Ontology annotations
Aspect: molecular function
Evidence codes: IBA biological aspect of ancestor; IDA direct assay; IMP mutant phenotype

Genes annotated directly (1):
- RTT109: enables, IDA PMID:18568037; IMP PMID:18568037; IDA PMID:18707894; IMP PMID:18707894; 3 more

GO term: histone H3K56 acetyltransferase activity
Catalysis of the reaction: acetyl-CoA + histone H3 L-lysine (position 56) = CoA + histone H3 N6-acetyl-L-lysine (position 56).
Identifier: GO:0032931
Synonyms: histone acetylase activity (H3-K56 specific); histone acetyltransferase activity (H3-K56 specific); histone H3-K56 acetyltransferase activity; histone lysine N-acetyltransferase activity (H3-K56 specific)
Parent terms: is a histone H3 acetyltransferase activity
